nuclear exosome (RNase complex)
Arabidopsis thaliana, Gene Ontology annotations

A ribonuclease complex that has 3-prime to 5-prime processive and distributive hydrolytic exoribonuclease activity and endoribonuclease activity, producing 5-prime-phosphomonoesters. Participates in a multitude of cellular RNA processing and degradation events preventing nuclear export and/or translation of aberrant RNAs. Restricted to processing linear and circular single-stranded RNAs (ssRNA) only. RNAs with complex secondary structures may have to be unwound or pre-processed by co-factors prior to entering the complex, esp if the 3-prime end is structured.

Identifier: GO:0000176
Synonyms: eukaryotic exosome multienzyme ribonuclease complex; nuclear exosome (ribonuclease complex); nuclear exosome multienzyme ribonuclease complex
Parent terms: is a exosome (RNase complex); is a nuclear protein-containing complex; part of nuclear lumen
Aspect: cellular component
Evidence codes: IBA biological aspect of ancestor

Genes annotated directly: part of, IBA (12):
- AT1G54440 (Polynucleotidyl transferase, ribonuclease H fold protein with HRDC domain-containing protein)
- AT1G60080 (3'-5'-exoribonuclease family protein)
- AT2G07110 (exosome complex exonuclease RRP46-like protein)
- AT2G32415 (Polynucleotidyl transferase, ribonuclease H fold protein with HRDC domain-containing protein)
- AT3G46210 (Ribosomal protein S5 domain 2-like superfamily protein)
- AT5G35910 (Polynucleotidyl transferase, ribonuclease H fold protein with HRDC domain-containing protein)
- CER7 (3'-5'-exoribonuclease family protein)
- EMB2763 (ribonuclease II family protein)
- RRP4 (ribosomal RNA processing 4)
- RRP41 (3'-5'-exoribonuclease family protein)
- RRP41L (3'-5'-exoribonuclease family protein)
- RRP45a (ribonuclease PH45A)
